Organism: Mus musculus
Source: miEAA, miRTarBase mature

microRNAs (2):
mmu-miR-694, mmu-miR-324-3p

microRNA set: Pex19
